GO term: cytoplasmic side of endosome membrane
Species: Saccharomyces cerevisiae S288C
Database: Gene Ontology annotations
Description: The leaflet of the endosome membrane that faces the cytoplasm, including any protein embedded in, attached to, or peripherally associated with it.
Identifier: GO:0010009
Synonyms: external leaflet of endosome membrane; external side of endosome membrane
Parent terms: is a cytoplasmic side of membrane; part of endosome membrane
Aspect: cellular component
Evidence codes: IDA direct assay

Genes annotated directly (4):
- SNX4 (Snx4p): located in, IDA PMID:28026081
- PEP7 (phosphatidylinositol-3-phosphate binding protein): located in, IDA PMID:9168472
- ATG20 (Atg20p): located in, IDA PMID:28026081
- SNX41 (Snx41p): located in, IDA PMID:28026081

Complexes and other annotated entities (2):
- SNX4-ATG20 sorting nexin complex: located in, IDA PMID:28026081
- SNX4-SNX41 sorting nexin complex: located in, IDA PMID:28026081
